Disease: mitochondrial complex IV deficiency nuclear type 11
Species: Rattus norvegicus
Database: Alliance of Genome Resources disease annotations
Description: A COX deficiency, benign infantile mitochondrial myopathy that has material basis in homozygous mutation in the COX20 gene on chromosome 1q44.
Identifier: DOID:0070497
Synonyms: COX20-RELATED CONDITION; MC4DN11
Parent terms: is a autosomal recessive disease; is a COX deficiency, benign infantile mitochondrial myopathy
Evidence codes: IEA electronic annotation

Associated genes (2):
- Cox20 (cytochrome c oxidase assembly factor COX20): implicated via orthology, IEA based on COX20 (Hsa)
- LOC120096563 (cytochrome c oxidase assembly protein COX20, mitochondrial-like): implicated via orthology, IEA based on COX20 (Hsa)
